Organism: Homo sapiens
Source: DSigDB
Evidence: approved drug, PubChem bioassay activity

Targets (1):
- ACHE (acetylcholinesterase (Yt blood group))

Compound: Ecothiophate iodide
